Gene set: polysaccharides
Species: Homo sapiens
Database: Harmonizome dataset GeneRIF Biological Term Annotations
Set type: biological term
Association: gene-biological term associations from literature-supported statements describing functions of genes
Measurement: association by literature curation

Genes (19):
APP CD40 CD40LG F2 FCN1 FCN2 IL6 KLRD1 KLRK1 LY96 MAPK8 NEO1 NRP1 PDGFB SAA1 SEMA3A TLR2 TLR4 VEGFA
